Disease: galactose epimerase deficiency
Species: Homo sapiens
Database: Rat Genome Database disease ontology annotations
Description: A galactosemia that has material basis in homozygous or compound heterozygous mutation in the GALE gene on chromosome 1p36.11.
Identifier: DOID:0111458
Synonyms: epimerase deficiency galactosemia; epimerase deficiency galactosemias; GALAC3; galactose epimerase deficiencies; Galactosemia 3; Galactosemia III
Parent terms: is a autosomal recessive disease; is a galactosemia
Evidence codes: IAGP association of genotype and phenotype

Genes annotated directly (1):
- GALE (UDP-galactose-4-epimerase): IAGP from ClinVar; IAGP from OMIM; IAGP from ClinVar PMID:11117433; 10 more
